Relations of Homo sapiens WDR33 in curated interaction databases, through Pathway Commons

WDR33 interacts with ADARB2 (HPRD) [PMID 17000644]; AHCYL1 (BioGRID) [PMID 33961781]; AHCYL2 (IntAct/BioGRID) [PMID 28514442]; AIF1 (BioGRID) [PMID 33961781]; ALDH18A1 (HPRD) [PMID 17000644]; ALG13 (BioGRID) [PMID 29395067]; AR (BioGRID) [PMID 33640491]; ARHGAP4 (BioGRID) [PMID 32203420]; ARID5B (HPRD) [PMID 17000644]; ATF1 (BioGRID) [PMID 35271311]; ATG16L1 (BioGRID) [PMID 30196744]; B9D2 (IntAct/BioGRID) [PMID 26638075]; BARD1 (BioGRID) [PMID 22990118]; BCKDK (HPRD) [PMID 17000644]; BMI1 (BioGRID) [PMID 24457600]; BRD4 (BioGRID) [PMID 35987950]; C8orf82 (BioGRID) [PMID 32877691]; CAPN1 (BioGRID) [PMID 33961781]; CCT2 (BioGRID) [PMID 33961781]; CDC5L (IntAct/BioGRID) [PMID 20467437]; CDK4 (IntAct/BioGRID) [PMID 22094256]; CDK6 (IntAct/BioGRID) [PMID 23602568]; CELF1 (BioGRID) [PMID 29395067]; CENPV (HPRD) [PMID 17000644]; CEP135 (IntAct) [PMID 35709258].
WDR33 interacts with CEP170P1 (IntAct/BioGRID) [PMID 26496610]; CHD2 (HPRD) [PMID 17000644]; CLK2 (IntAct/BioGRID) [PMID 23602568, 28514442, 33961781]; CPSF1 (IntAct/BioGRID) [PMID 22939629, 24981860, 26344197, 29274231, 29358758, 29395067 and 2 more]; CPSF2 (IntAct/BioGRID) [PMID 22939629, 24981860, 26344197, 33961781, 35177536]; CPSF3 (IntAct/BioGRID) [PMID 22939629, 24981860, 26344197, 26496610, 35177536]; CPSF4 (IntAct/BioGRID) [PMID 24981860, 26344197, 28514442, 29274231, 29358758, 29540792 and 2 more]; CPSF4L (IntAct/BioGRID) [PMID 26186194, 28514442, 33961781]; CPSF6 (BioGRID) [PMID 35271311]; CSTF2 (BioGRID) [PMID 24981860]; DHX40 (BioGRID) [PMID 34079125]; DHX8 (BioGRID) [PMID 34079125]; DTX2 (BioGRID) [PMID 35198878]; DYRK4 (IntAct/BioGRID) [PMID 23602568]; ECT2 (BioGRID) [PMID 31586073]; EEF1G (IntAct/BioGRID/HPRD) [PMID 16169070]; ELAVL1 (BioGRID) [PMID 19322201, 29395067]; ESR2 (BioGRID) [PMID 29509190]; FAM120C (HPRD) [PMID 17000644]; FIP1L1 (IntAct/BioGRID) [PMID 22939629, 24981860, 26496610, 29274231, 29358758, 29540792 and 1 more]; FUS (BioGRID) [PMID 35271311]; GIT1 (IntAct/BioGRID/HPRD) [PMID 16169070]; GSK3A (BioGRID) [PMID 27684187]; H2BC3 (BioGRID) [PMID 27248496]; H4C1 (BioGRID) [PMID 30804502].
WDR33 interacts with H4C11 (BioGRID) [PMID 30804502]; H4C12 (BioGRID) [PMID 30804502]; H4C13 (BioGRID) [PMID 30804502]; H4C14 (BioGRID) [PMID 30804502]; H4C15 (BioGRID) [PMID 30804502]; H4C16 (BioGRID) [PMID 30804502]; H4C2 (BioGRID) [PMID 30804502]; H4C3 (BioGRID) [PMID 30804502]; H4C4 (BioGRID) [PMID 30804502]; H4C5 (BioGRID) [PMID 30804502]; H4C6 (BioGRID) [PMID 30804502]; H4C8 (BioGRID) [PMID 30804502]; H4C9 (BioGRID) [PMID 30804502]; HDAC11 (IntAct/BioGRID) [PMID 23752268]; HDLBP (BioGRID) [PMID 36244648]; HNRNPA1 (BioGRID) [PMID 22446626, 34079125]; HNRNPLL (IntAct/BioGRID) [PMID 28514442]; INO80B (HPRD) [PMID 17000644]; IRF9 (HPRD) [PMID 16169070]; ISG15 (BioGRID) [PMID 16009940]; JMJD6 (IntAct/BioGRID) [PMID 28514442, 33961781]; KAT7 (IntAct/BioGRID/HPRD) [PMID 16169070]; KDF1 (BioGRID) [PMID 32239614]; KIF14 (BioGRID) [PMID 31586073]; KIF20A (BioGRID) [PMID 31586073].
WDR33 interacts with KIF23 (BioGRID) [PMID 31586073]; LZTS2 (IntAct/BioGRID) [PMID 28514442, 33961781]; MALAT1 (BioGRID) [PMID 28973437]; MALL (BioGRID) [PMID 33961781]; MAPKAPK2 (BioGRID) [PMID 33961781]; MDC1 (BioGRID) [PMID 22990118]; MED17 (BioGRID) [PMID 22939629]; MED4 (IntAct/BioGRID) [PMID 25281560]; MIR19A (BioGRID) [PMID 28431233]; MIR19B1 (BioGRID) [PMID 28431233]; MIR34B (BioGRID) [PMID 28431233]; MIR92A2 (BioGRID) [PMID 28431233]; MRPS17 (BioGRID) [PMID 33961781]; MYO6 (IntAct/BioGRID) [PMID 29467281]; NUP35 (BioGRID) [PMID 32344865]; NXF1 (BioGRID) [PMID 29395067]; ODF2 (IntAct) [PMID 35709258]; OGT (HPRD) [PMID 17000644]; P4HA1 (BioGRID) [PMID 33961781]; P4HA2 (IntAct/BioGRID) [PMID 28514442, 33961781]; P4HA3 (IntAct/BioGRID) [PMID 28514442, 33961781]; PAPOLA (BioGRID) [PMID 26344197]; PARP12 (HPRD) [PMID 17000644]; PCBP1 (BioGRID) [PMID 27684187]; PCF11 (BioGRID) [PMID 26344197].
WDR33 interacts with PFN2 (IntAct/BioGRID/HPRD) [PMID 16169070]; PLEKHA4 (BioGRID) [PMID 31091453]; PPP1R10 (HPRD) [PMID 17000644]; PRKN (BioGRID) [PMID 35256949, 35987950]; PRMT1 (IntAct/BioGRID/HPRD) [PMID 16169070]; PYHIN1 (BioGRID) [PMID 28077445]; RAF1 (BioGRID) [PMID 36244648]; RBAK (HPRD) [PMID 17000644]; RBBP5 (BioGRID) [PMID 26344197]; RBM14 (BioGRID) [PMID 35271311]; RBM48 (IntAct/BioGRID/HPRD) [PMID 16169070]; RBMS2 (BioGRID) [PMID 33961781]; RNF4 (BioGRID) [PMID 29180619]; RNPS1 (IntAct/BioGRID) [PMID 17353931, 33961781]; RPA1 (BioGRID) [PMID 24332808]; RPA2 (BioGRID) [PMID 24332808]; RPA3 (BioGRID) [PMID 24332808]; RREB1 (HPRD) [PMID 17000644]; RSBN1 (HPRD) [PMID 17000644]; S100P (BioGRID) [PMID 33961781]; SAA1 (BioGRID) [PMID 33961781]; SAP18 (BioGRID) [PMID 33961781]; SEC16A (IntAct/BioGRID) [PMID 26496610]; SERPINB8 (BioGRID) [PMID 33961781]; SH3GL3 (IntAct/BioGRID/HPRD) [PMID 16169070].
WDR33 interacts with SMARCAD1 (BioGRID) [PMID 21549307]; SNRNP70 (IntAct/BioGRID) [PMID 28514442, 29802200]; SNRPA (BioGRID) [PMID 35271311]; SNW1 (IntAct/BioGRID) [PMID 20467437]; SP7 (IntAct/BioGRID) [PMID 35140242]; SPTBN1 (HPRD) [PMID 17000644]; SRSF6 (BioGRID) [PMID 33961781]; SRSF7 (BioGRID) [PMID 33961781]; SUMO1 (IntAct/HPRD) [PMID 17000644]; SUPT5H (BioGRID) [PMID 29395067]; SYDE1 (BioGRID) [PMID 32203420]; SYMPK (IntAct/BioGRID) [PMID 24981860, 26344197, 26496610, 29395067, 35177536]; TERF2IP (BioGRID) [PMID 34079125]; TGFBR1 (BIND/HPRD) [PMID 15761153]; TIAM1 (BioGRID) [PMID 32203420]; TIPARP (BioGRID) [PMID 35439318]; TLR6 (HPRD) [PMID 17000644]; TNIP2 (BioGRID) [PMID 27609421]; TOP1 (BioGRID) [PMID 35271311]; TP53 (IntAct/BioGRID/HPRD) [PMID 16169070]; TRA2A (IntAct/BioGRID) [PMID 26186194, 28514442, 33961781]; TRIM28 (BioGRID) [PMID 29955894]; UBC (BioGRID) [PMID 28190767]; UFL1 (BioGRID) [PMID 32807901]; UTP14A (IntAct/BioGRID/HPRD) [PMID 16169070].
WDR33 interacts with VTN (IntAct/BioGRID) [PMID 28514442, 33961781]; WASF3 (BioGRID) [PMID 33961781]; WWOX (IntAct/BioGRID) [PMID 16055720, 24550385]; WWP2 (BioGRID) [PMID 31048545]; XRN2 (BioGRID) [PMID 29395067]; ZBTB16 (IntAct/BioGRID/HPRD) [PMID 16169070]; ZC3H18 (IntAct/BioGRID) [PMID 28514442, 29298432, 33961781]; ZHX1 (IntAct/BioGRID) [PMID 16169070]; ZMYND11 (HPRD) [PMID 17000644]; ZNF174 (HPRD) [PMID 17000644]; ZNF317 (HPRD) [PMID 17000644]; ZNF592 (HPRD) [PMID 17000644]; ZNF622 (BioGRID) [PMID 22939629]; ZNF687 (HPRD) [PMID 17000644]; ZNF768 (HPRD) [PMID 17000644]; ZRANB1 (BioGRID) [PMID 35944360]; ZSCAN12 (HPRD) [PMID 17000644].
WDR33 is affected by zinc(2+) (IntAct) [PMID 14681455, 29208711, 29358758, 33122294, 35177536].
WDR33 is in a complex with CPSF1 (IntAct) [PMID 14681455, 29208711, 29358758, 33122294, 35177536]; CPSF2 (IntAct) [PMID 14681455, 29208711, 29358758, 33122294, 35177536]; CPSF3 (IntAct) [PMID 14681455, 29208711, 29358758, 33122294, 35177536]; CPSF4 (IntAct) [PMID 14681455, 29208711, 29358758, 33122294, 35177536]; FIP1L1 (IntAct) [PMID 14681455, 29208711, 29358758, 33122294, 35177536]; SYMPK (IntAct) [PMID 14681455, 29208711, 29358758, 33122294, 35177536].